Cell type: CD56 bright Natural killer, blood pelvis
Species: Homo sapiens
Database: Human Reference Atlas ASCT+B tables
Located in: Blood
Organ: blood pelvis

Gene markers (6):
- CLIC3 (CLIC family member 3)
- XCL1 (X-C motif chemokine ligand 1)
- TRDC (T cell receptor delta constant)
- CST7 (cystatin F)
- KLRB1 (killer cell lectin like receptor B1)
- GZMK (granzyme K)

Protein markers (5):
CD16-, CD56hi, CD3-, CD19-, CD20-
